Organism: Canis lupus familiaris
Source: Gene Ontology annotations
Aspect: molecular function
Evidence codes: IBA biological aspect of ancestor; IEA electronic annotation

Genes annotated directly (2):
- LIFR: contributes to, IBA; IEA | enables, IEA
- OSMR: contributes to, IBA; IEA

GO term: oncostatin-M receptor activity
Combining with oncostatin-M and transmitting the signal from one side of the membrane to the other to initiate a change in cell activity.
Identifier: GO:0004924
Parent terms: is a cytokine receptor activity
